hydrolase activity, acting on carbon-nitrogen (but not peptide) bonds, in linear amidines
Escherichia coli K-12, Gene Ontology annotations

Catalysis of the hydrolysis of any non-peptide carbon-nitrogen bond in a linear amidine, a compound of the form R-C(=NH)-NH2.

Identifier: GO:0016813
Parent terms: is a hydrolase activity, acting on carbon-nitrogen (but not peptide) bonds
Child terms with annotated genes: agmatinase activity (1); N-succinylarginine dihydrolase activity (2); ammeline aminohydrolase activity (1); allantoate deiminase activity (1); ureidoglycine aminohydrolase activity (1)
Aspect: molecular function
Evidence codes: IEA electronic annotation

Genes annotated directly (3):
- allC (allantoate amidohydrolase): enables, IEA
- speB (agmatinase): enables, IEA
- yqfB (N(4)-acetylcytidine amidohydrolase): enables, IEA

Further genes annotated to more specific terms (4):
- allE ((S)-ureidoglycine aminohydrolase)
- astA (arginine N-succinyltransferase)
- astB (N-succinylarginine dihydrolase)
- guaD (guanine deaminase)
